Organism: Mus musculus
Source: DIANA-TarBase v9

Targets supported by HITS-CLIP (1):
- Sgms1 (sphingomyelin synthase 1)

microRNA: mmu-miR-7004-5p
